bed nucleus of the stria terminalis, laterocentral division
Mus musculus, Enrichr library Allen Brain Atlas

Set type: genes expressed above or below the brain average in a brain structure
Resource: http://www.brain-map.org/

Up-regulated or higher (301):
C20ORF96, Cd9, Sox2, Sh2d5, Ccdc125, C1ORF192, Rptn, Prkch, Trim59, St6galnac2, C3ORF70, Cacng4, Ttll10, Csrp2, Drd1, Penk, C1ORF189, Col6a1, Slc16a8, Rps6ka5, Ace, Fam151b, Ttyh1, Dgkb, Cfap65,
Ak7, Ccna2, KIAA1211L, Pcolce, Gpc3, Rragd, Cdk19, Inf2, Prkar2b, Cpne5, Rras, Col8a2, Saxo4, Gad2, Ppp1r9a, Bcr, F13a1, Npy2r, Folr1, Nid2, Clec14a, Col9a3, Rasgrp2, Msrb3, Sowaha,
Cdhr3, Pheta2, Kcnq5, Tomm70a, Rasd2, Nek11, Ggh, Tiam2, Rgs9, C2ORF44, Erlin1, Chlsn, Frmpd2, Hnrnph3, Actn1, Msx1, Steap1, Frmd8, Rdh5, Mn1, Tmem47, Gpr15, Rarres2, Sh3rf2, Elmo3,
Trpc4, Musk, Tmem237, Ergic2, Dlx2, Grk5, Naaa, Prc1, Lama3, Syt6, Cnst, Phka1, Odad2, Gabrd, Kif18b, Ccnd2, Idh2, Tmem232, Osbpl8, Rrm2, Tmem131l, Serpina7, Speg, Ckap2, Kdm3a,
Rgs4, Strn, Slc31a1, Acad8, Lrrc36, Pard3, Ptpn5, Trpm3, Kcnab1, Rem2, Pttg1ip, Enkur, Npas2, Cebpd, Phactr1, Egr3, Dlec1, MGC50722, DEFB116, Tcp11x2, Itgb1bp1, Gbgt1, Psen2, Ppp2r2a, Dock10,
Clic3, Tifa, Cacna2d3, Efs, Kcnip2, Ezr, Aqp1, Apold1, Cdc42ep3, Dynlrb2, Coch, Arl4d, Gpr83, Ecel1, Drd2, Gsg1l, F5, Dpy19l3, Rarb, Meis2, Arhgap10, Myo7a, Pramel13, Spag16, Ptchd3,
Cfd, Wdr86, Id4, Tnip3, Cdk4, Chmp1b, Snip1, Erich1, Spn, Fgf6, Ppp3ca, Ppp1ca, Unc79, Peg10, Lca5l, Traip, Baiap2, Ca11, Efhc1, Gpr149, Neto1, Bcl11b, Ctnna1, Pou4f3, Rbp1,
Stk26, Pcdhga10, Gnal, Kcna4, Ca12, Ric8b, Foxm1, Smad4, Zswim6, Spock3, C11ORF96, Gprin3, Smpd3, Dcx, Capsl, Pde7b, Clic4, Edn1, B9d1, Pou3f4, Cdhr4, Ncapg2, Cidec, Sertad4, Rgs9bp,
Cxcr4, Lmo2, Mki67, Nts, Gpr6, Pdyn, Prlr, Crabp1, Ttll8, Mxra8, Nup93, Cemip2, Haao, Lpo, Pinx1, Man1a, RNASET2, Drc11, Mgmt, Pcdhga9, Ryr1, Glt6d1, Crhr2, Galnt13, Calml4,
Pltp, Ppp1r1b, Cd4, Acaa2, S100pbp, Gad1, Top2a, Gpr88, Odad1, Cxadr, Serpina9, S100a6, Rgs2, Tmod1, Tbc1d8, Tacr1, Ttr, Acvr1c, Egr1, Lingo3, Plekhb1, Wfdc2, Gpx1, Adcy5, Itga5,
Otulinl, Htr1b, Gcnt3, Chrm4, Hydin, Srsf7, Ccdc78, Hemk1, Ppp1r2, Rgs20, Ccdc180, Dlx6, Arg2, Cbr3, Pcna, Itgav, Ivns1abp, Trpv4, Hpse2, Cel, Dgat2, Sox8, Lrrk2, Zbtb20, Dynlt5,
Sesn3, Wfs1, ZNF606, Dnali1, Kcna5, Gal3st2, Pde10a, Crybg3, Gng7, Dmc1, Ca9, Foxj1, Tesc, Cartpt, Zic4, Tph1, Kcnj2, Clec4d, Mmut, Adora2a, Gucy1a1, Catsperb, Pabpc4l, Spata18, Artn,
Flrt3

Down-regulated or lower (300):
Dync1i1, Carmil2, Marchf2, Camta2, Cdh18, Barx2, Trpm2, Gle1, Zbtb24, C15ORF57, Utp3, Wdr18, Mtf1, Tmem9b, St3gal3, Vdac3, Lynx1, Gjb6, Rtn2, Plcb4, Tm6sf1, Adamts2, Pla2g10, P4ha2, Ccdc22,
Tspan6, Irf9, Zyx, Prelid3b, Sh3gl2, Tat, Asb6, Tmem150c, Dgcr2, Ttll12, Pde4a, Ccdc127, Tnfrsf12a, Grip2, fh, Rnaseh2a, Ddx25, Cdk16, Cdk2ap1, Slc20a1, Traf7, Slc38a7, Siglece, Drg2, Kcnj3,
Mapk11, Slc27a4, Hectd2, Bid, Mfsd6, Paqr7, Dnajc6, Eif1ax, Cant1, Thap1, Adpgk, Sack1h, Flnb, Ints8, Eif4a3, Agap3, Uso1, Impa2, Arrdc1, Alg2, Bend6, Rnps1, Hmox2, Mrpl18, Arhgap12,
Pomp, B4galt5, Tmed4, Csnk2b, UGT2B28, Mastl, Mrps2, Thoc5, Usp14, Prmt7, Sfn, Pcdha7, Slc5a1, Vps18, Impg1, Gpr137, Eif3f, Bcl7b, Pam16, Elp3, Dram1, Tcea3, Elavl2, Slc38a12, Nup42,
Snap91, Polr3k, Deptor, Plscr3, Ssr1, G6pc3, Slc23a2, Naa15, Klhdc2, Srp54a, Lrp3, Nrn1, Eif2b4, Fam168b, Stxbp1, Ppcs, Brd9, Haus8, Entr1, Slbp, Epha10, Btbd3, Pank4, Col4a2, Mast1,
Pakap, Cdk14, Pip4p1, Cbr1, Myc, Phtf2, Psmd4, Meox1, Atp5if1, Map4k2, Smyd2, Usp8, Arhgdig, Aars1, Gspt2, Trappc5, Camsap3, Ndufb8, Vps16, Tbrg4, Ehd2, Uchl5, Aplnr, Dennd4b, Wars1,
Cds2, Nsdhl, Gng3, Nynrin, Cdkn2d, Mif, Ttc4, Rbm38, Yars2, Emilin2, Slc2a6, Abhd8, Nectin1, Sirt5, Kcnc4, Bscl2, Traf5, Fibin, Cpeb1, Szt2, Igsf21, Cdyl2, Fbxo9, CCL21, Elovl6,
Cog5, Pdk3, Fhod3, Ciapin1, Mrpl47, Trmt112, Syt13, Ccdc136, Sec24b, Trmt11, Atp13a2, Rims1, Dcdc2a, Sprr1a, Rnf115, Rhbdf2, Efr3a, Apba1, Optn, Blmh, Gnas, Stx17, Mmaa, Olfm1, Mkln1,
Tcerg1, Vamp1, Idnk, Crkl, Cdkl1, Rara, Snrnp25, Copa, Ergic1, Mafg, Cmtm4, Aard, Mrps22, Septin3, Tnfrsf21, Rab11fip5, Pcdha12, Insig1, Ppa1, Dipk1b, Exosc4, Ide, Cnr2, Mapk9, St8sia5,
Scand1, Tcta, Osbpl6, Dtx1, Tmem65, Bdnf, Ptdss1, Cct8, Arhgef1, Rtn4ip1, Csdc2, Ikbkb, Nxph4, Scnn1g, Bex3, Nutf2, Zfp639, Edem1, Pfdn1, Suds3, Lsamp, Kat8, Srp68, Psmb1, Mgat5,
Ppm1g, Kcnk13, Taf13, Ppm1a, Ehd3, Nav1, Vsnl1, Ndufb4, Atg7, Hax1, Ywhah, Zfp608, Lmna, Syngr1, Galnt1, Msh2, Sms, Fam89b, Igsf3, Mogs, Fkbp3, Apc2, Pstk, Cxcl3, Ntf5,
Rusc2, Chrnb2, Mrpl48, Pnpo, Amph, Slc36a4, Pex14, Hapln4, Dctd, Dgkq, Glrb, Clint1, Pfdn4, Nap1l3, Nop53, Crlf2, Csnk1g2, Klc2, Tspan17, Npdc1, Slc6a14, Stmn3, Lig3, Hdhd2, Cstf2
